Organism: Homo sapiens
Source: miEAA, TransmiR Transcription factors precursor

microRNAs (22):
hsa-mir-106b, hsa-mir-12136, hsa-mir-149, hsa-mir-15a, hsa-mir-216a, hsa-mir-25, hsa-mir-27b, hsa-mir-30a, hsa-mir-3122, hsa-mir-3124, hsa-mir-3143, hsa-mir-4485, hsa-mir-4517, hsa-mir-4747, hsa-mir-5188, hsa-mir-548d-1, hsa-mir-6773, hsa-mir-6816, hsa-mir-6825, hsa-mir-7-1, hsa-mir-7976, hsa-mir-93

microRNA set: E2F7
